Organism: Pseudomonas aeruginosa PAO1
Source: Gene Ontology annotations
Aspect: molecular function
Evidence codes: IBA biological aspect of ancestor; IEA electronic annotation

Genes annotated directly (1):
- PA1638: enables, IEA; IBA

Genes annotated directly: enables, IEA (7):
ansB, carA, gatA, hisH1, hisH2, nadE, pyrG

GO term: glutaminase activity
Catalysis of the reaction: L-glutamine + H2O = L-glutamate + NH4+.
Identifier: GO:0004359
Parent terms: is a hydrolase activity, acting on carbon-nitrogen (but not peptide) bonds, in linear amides
